Hemorrhagic diarrhea
Homo sapiens, DisGeNET, all sources

UMLS: C0151594
Class: Disease or Syndrome

Score 0.1 to 0.3 (4):
STX2 SKIC2 SKIC3 TTC7A

Score below 0.1, mostly text-mined (12):
CFH, STX1A, CAPN2, EGR3, HP, IL10, RNR2, SAA1, SAA2, ACAD8, USE1, MCHR2
